# Increased Urine Microalbumin Level MP:0002959

Organism: Mus musculus
Source: Enrichr library MGI Mammalian Phenotype Level 4 2024
Set type: genes associated with a phenotype
Resource: http://www.informatics.jax.org/

Genes (19):
Actn4, Adck5, Agpat1, Bbs10, Col4a1, Gramd1c, Gstk1, Klk14, Lcn2, Mafb, Mas1, Nek7, Poc1a, Scamp5, Stk36, Syce1, Tpcn1, Vezt, Vsig4
